Organism: Rattus norvegicus
Source: Gene Ontology annotations
Aspect: biological process
Evidence codes: ISO sequence orthology

Genes annotated directly (1):
- Tbx5 (T-box transcription factor 5): acts upstream of, ISO

GO term: positive regulation of cardiac conduction
Any process that activates or increases the frequency, rate or extent of cardiac conduction.
Identifier: GO:1903781
Synonyms: up regulation of cardiac conduction; up-regulation of cardiac conduction; upregulation of cardiac conduction
Parent terms: is a positive regulation of biological process; is a regulation of cardiac conduction
Regulates: positively regulates cardiac conduction
